misfolded protein binding
Drosophila melanogaster, Gene Ontology annotations

Binding to a misfolded protein.

Identifier: GO:0051787
Parent terms: is a protein binding
Aspect: molecular function
Evidence codes: IBA biological aspect of ancestor; IPI physical interaction; ISS sequence or structural similarity

Genes annotated directly (2):
- CG11999 (uncharacterized protein): enables, ISS
- Edem2 (ER degradation enhancer, mannosidase alpha-like 2): enables, IPI with ninaE PMID:19805114

Genes annotated directly: enables, IBA (4):
CG7546, CG8476, P58IPK, shv
